Acetaminophen Action Pathway
Mus musculus, SMPDB, Enrichment Map gene sets

Identifier: SMP0000710
Note: members projected from human orthologs

Genes (28):
- Akr1c18 (aldo-keto reductase family 1, member C18)
- Alox12 (arachidonate 12-lipoxygenase)
- Alox12b (arachidonate 12-lipoxygenase, 12R type)
- Alox15 (arachidonate 15-lipoxygenase)
- Alox5 (arachidonate 5-lipoxygenase)
- Alox8 (arachidonate 8-lipoxygenase)
- Cbr1 (carbonyl reductase 1)
- Cyp2b10 (cytochrome P450, family 2, subfamily b, polypeptide 10)
- Cyp2c65 (cytochrome P450, family 2, subfamily c, polypeptide 65)
- Cyp2e1 (cytochrome P450, family 2, subfamily e, polypeptide 1)
- Cyp2j6 (cytochrome P450, family 2, subfamily j, polypeptide 6)
- Cyp2u1 (cytochrome P450, family 2, subfamily u, polypeptide 1)
- Cyp4a32 (cytochrome P450, family 4, subfamily a, polypeptide 32)
- Cyp4f15 (cytochrome P450, family 4, subfamily f, polypeptide 15)
- Cyp4f17 (cytochrome P450, family 4, subfamily f, polypeptide 17)
- Cyp4f18 (cytochrome P450, family 4, subfamily f, polypeptide 18)
- Ephx2 (epoxide hydrolase 2, cytoplasmic)
- Ggt1 (gamma-glutamyltransferase 1)
- Gpx1 (glutathione peroxidase 1)
- Lta4h (leukotriene A4 hydrolase)
- Ltc4s (leukotriene C4 synthase)
- Prxl2b (peroxiredoxin like 2B)
- Ptgds (prostaglandin D2 synthase (brain))
- Ptges (prostaglandin E synthase)
- Ptgis (prostaglandin I2 (prostacyclin) synthase)
- Ptgs1 (prostaglandin-endoperoxide synthase 1)
- Ptgs2 (prostaglandin-endoperoxide synthase 2)
- Tbxas1 (thromboxane A synthase 1, platelet)
